REACTOME_XENOBIOTICS
Mus musculus, MSigDB 2026.2.Mm, Reactome pathways

Xenobiotics

Exact source: R-MMU-211981

Members (29):
- Ahr (aryl-hydrocarbon receptor)
- Ahrr (aryl-hydrocarbon receptor repressor)
- Arnt (aryl hydrocarbon receptor nuclear translocator)
- Arnt2 (aryl hydrocarbon receptor nuclear translocator 2)
- Cyp1a1 (cytochrome P450, family 1, subfamily a, polypeptide 1)
- Cyp1a2 (cytochrome P450, family 1, subfamily a, polypeptide 2)
- Cyp2a12 (cytochrome P450, family 2, subfamily a, polypeptide 12)
- Cyp2a22 (cytochrome P450, family 2, subfamily a, polypeptide 22)
- Cyp2a4 (cytochrome P450, family 2, subfamily a, polypeptide 4)
- Cyp2a5 (cytochrome P450, family 2, subfamily a, polypeptide 5)
- Cyp2b10 (cytochrome P450, family 2, subfamily b, polypeptide 10)
- Cyp2c55 (cytochrome P450, family 2, subfamily c, polypeptide 55)
- Cyp2c65 (cytochrome P450, family 2, subfamily c, polypeptide 65)
- Cyp2c66 (cytochrome P450, family 2, subfamily c, polypeptide 66)
- Cyp2d22 (cytochrome P450, family 2, subfamily d, polypeptide 22)
- Cyp2e1 (cytochrome P450, family 2, subfamily e, polypeptide 1)
- Cyp2f2 (cytochrome P450, family 2, subfamily f, polypeptide 2)
- Cyp2j6 (cytochrome P450, family 2, subfamily j, polypeptide 6)
- Cyp2s1 (cytochrome P450, family 2, subfamily s, polypeptide 1)
- Cyp2w1 (cytochrome P450, family 2, subfamily w, polypeptide 1)
- Cyp3a11 (cytochrome P450, family 3, subfamily a, polypeptide 11)
- Cyp3a13 (cytochrome P450, family 3, subfamily a, polypeptide 13)
- Cyp3a16 (cytochrome P450, family 3, subfamily a, polypeptide 16)
- Cyp3a25 (cytochrome P450, family 3, subfamily a, polypeptide 25)
- Cyp3a41a (cytochrome P450, family 3, subfamily a, polypeptide 41A)
- Cyp3a41b (cytochrome P450, family 3, subfamily a, polypeptide 41B)
- Cyp3a44 (cytochrome P450, family 3, subfamily a, polypeptide 44)
- Cyp3a57 (cytochrome P450, family 3, subfamily a, polypeptide 57)
- Cyp3a59 (cytochrome P450, family 3, subfamily a, polypeptide 59)
